Organism: Homo sapiens
Source: miEAA, miRPathDB GO Biological process mature

microRNAs (1):
hsa-miR-1246

microRNA set: cellular response to glucagon stimulus
